Organism: Dictyostelium discoideum
Source: Gene Ontology annotations
Aspect: molecular function
Evidence codes: IBA biological aspect of ancestor; IEA electronic annotation; ISS sequence or structural similarity

Genes annotated directly (6):
- cdc123 (cell division cycle protein 123): enables, ISS; IBA
- DDB_G0275849 (UPF0139 membrane protein): enables, IEA; IBA
- DDB_G0280235 (DUF1682 family protein): contributes to, IBA
- DDB_G0287811 (chaperonin 10): enables, IEA
- DDB_G0288265 (chaperonin 10): enables, IEA
- zpr1 (ZPR1-type zinc finger-containing protein): enables, ISS

Genes annotated directly: enables, IBA (16):
DDB_G0276445 DDB_G0277039 DDB_G0285709 DDB_G0285827 DDB_G0288903 DDB_G0292036 DDB_G0292818 DDB_G0293674 DDB_G0293678 hspB hspE-1 hspE-2 lyrm7 mhsp70 pfdn1 psmD9

Further genes annotated to more specific terms (20):
cct2, cct3, cct4, cct5, cct6, cct7, cct8, DDB_G0268902, DDB_G0269736, DDB_G0271296, DDB_G0275109, DDB_G0275595, DDB_G0280227, DDB_G0281527, DDB_G0284247, grp94, hspA, hspD, tcp1, trap1

GO term: protein folding chaperone
Binding to a protein or a protein-containing complex to assist the protein folding process.
Identifier: GO:0044183
Synonyms: protein binding involved in protein folding
Parent terms: is a molecular_function
Child terms with annotated genes: ATP-dependent protein folding chaperone (20)
